Relations of Homo sapiens IFT25 in curated interaction databases, through Pathway Commons

IFT25 interacts with CLUAP1 (BioGRID) [PMID 29615496, 35271311]; CSNK2A2 (BioGRID) [PMID 35271311]; DDX39A (BioGRID) [PMID 32393512]; GORASP2 (IntAct/BioGRID) [PMID 32296183]; HTT (IntAct/BioGRID) [PMID 25959826]; IFT172 (IntAct/BioGRID) [PMID 27173435, 35271311]; IFT20 (IntAct/BioGRID) [PMID 27173435, 35271311]; IFT22 (IntAct/BioGRID) [PMID 27173435, 33961781, 35271311]; IFT27 (IntAct/BioGRID/HPRD) [PMID 16189514, 25416956, 27173435, 31515488, 32296183, 33961781 and 2 more]; IFT46 (IntAct/BioGRID) [PMID 27173435, 35271311]; IFT52 (IntAct/BioGRID) [PMID 27173435, 35271311]; IFT56 (IntAct/BioGRID) [PMID 27173435, 35271311]; IFT57 (IntAct/BioGRID) [PMID 27173435, 35271311]; IFT70A (IntAct/BioGRID) [PMID 27173435, 35271311]; IFT70B (IntAct/BioGRID) [PMID 27173435]; IFT74 (IntAct/BioGRID) [PMID 27173435, 35271311]; IFT80 (IntAct/BioGRID) [PMID 27173435, 35271311]; IFT81 (IntAct/BioGRID) [PMID 27173435, 35271311]; IFT88 (IntAct/BioGRID) [PMID 27173435, 35271311, 35831314]; KATNIP (IntAct) [PMID 26714646]; LCA5 (IntAct/BioGRID) [PMID 27173435]; ME2 (BioGRID) [PMID 35271311]; MEA1 (BioGRID) [PMID 35271311]; NUP62 (IntAct/BioGRID) [PMID 21516116]; SEC23IP (IntAct/BioGRID) [PMID 25416956].
IFT25 interacts with SMC6 (IntAct/BioGRID) [PMID 27173435]; TRAF3 (IntAct/BioGRID) [PMID 32296183]; TRAF3IP1 (BioGRID) [PMID 35271311]; TRIM67 (BioGRID) [PMID 36215168]; UBXN10 (BioGRID) [PMID 26389662]; VHL (IntAct) [PMID 17353931].
IFT25 is in a complex with CLUAP1 (IntAct) [PMID 14681455, 22118932, 23945166, 26498262, 26980730, 29272450]; IFT172 (IntAct/CORUM) [PMID 14681455, 22118932, 23945166, 26498262, 26980730, 29272450]; IFT20 (IntAct/CORUM) [PMID 14681455, 22118932, 23945166, 26498262, 26980730, 29272450]; IFT22 (IntAct/CORUM) [PMID 14681455, 22118932, 23945166, 26498262, 26980730, 29272450]; IFT27 (IntAct/CORUM) [PMID 14681455, 22118932, 23945166, 26498262, 26980730, 29272450]; IFT46 (IntAct/CORUM) [PMID 14681455, 22118932, 23945166, 26498262, 26980730, 29272450]; IFT52 (IntAct/CORUM) [PMID 14681455, 22118932, 23945166, 26498262, 26980730, 29272450]; IFT56 (IntAct/CORUM) [PMID 14681455, 22118932, 23945166, 26498262, 26980730, 29272450]; IFT57 (IntAct/CORUM) [PMID 14681455, 22118932, 23945166, 26498262, 26980730, 29272450]; IFT70B (IntAct/CORUM) [PMID 14681455, 22118932, 23945166, 26498262, 26980730, 29272450]; IFT74 (IntAct/CORUM) [PMID 14681455, 22118932, 23945166, 26498262, 26980730, 29272450]; IFT80 (IntAct/CORUM) [PMID 14681455, 22118932, 23945166, 26498262, 26980730, 29272450]; IFT81 (IntAct/CORUM) [PMID 14681455, 22118932, 23945166, 26498262, 26980730, 29272450]; IFT88 (IntAct/CORUM) [PMID 14681455, 22118932, 23945166, 26498262, 26980730, 29272450]; TRAF3IP1 (IntAct/CORUM) [PMID 14681455, 22118932, 23945166, 26498262, 26980730, 29272450].